ARTN (Homo sapiens): relations recorded in MSigDB transcription factor motif sets

ARTN has its expression controlled by ATP12A; CREB1; E4F1; FOXA2; FOXC1; FOXI1; FOXJ1; FOXJ2; GTF3A; IRF7; MAZ; MTF1; NF1; NHLH1; SP1; TCF3; TFAP2A; TFAP2C; ZEB1.